Organism: Schizosaccharomyces pombe
Source: Gene Ontology annotations
Aspect: molecular function
Evidence codes: IBA biological aspect of ancestor; IMP mutant phenotype

Genes annotated directly (2):
- avt5: enables, IMP PMID:20388511; IBA
- odc1 (2-oxoadipate/2-oxoglutarate transporter): enables, IBA

GO term: L-glutamate transmembrane transporter activity
Enables the transfer of L-glutamate from one side of a membrane to the other. L-glutamate is the anion of 2-aminopentanedioic acid.
Identifier: GO:0005313
Parent terms: is a dicarboxylic acid transmembrane transporter activity; is a acidic amino acid transmembrane transporter activity; is a L-amino acid transmembrane transporter activity
Child terms with annotated genes: L-glutamate:proton antiporter activity (1)
